Set: GOBP_AMACRINE_CELL_DIFFERENTIATION
Species: Homo sapiens
Database: MSigDB 2026.2.Hs, GO biological process
Description: amacrine cell differentiation
Exact source: GO:0035881

Members (8):
- DLX1 (distal-less homeobox 1)
- DLX2 (distal-less homeobox 2)
- FOXN4 (forkhead box N4)
- NEUROD1 (neuronal differentiation 1)
- NEUROD4 (neuronal differentiation 4)
- POU4F2 (POU class 4 homeobox 2)
- PTF1A (pancreas associated transcription factor 1a)
- RORB (RAR related orphan receptor B)
